Transcription factor: RHOXF2B (Rhox homeobox family member 2B)
Species: Homo sapiens
Database: ChEA3 tissue library, retina
Content: genes co-expressed with the factor in samples of this tissue

Co-expressed genes (300):
AC006509.7, RP11-154D6.2, SLC4A1, KAT7, LCMT2, CTD-2062F14.2, Z97634.3, EYA1, C1QTNF4, NPM1P40, FAM120B, OPN1MW2, AKNA, SLCO1C1, C19orf81, ZNF33A, TM2D1, VDAC1P8, SINHCAFP3, MT3, RP11-882I15.1, TRAJ49, GNG13, MTATP6P1, NEUROD2,
JMJD1C, SPINK4, RP11-358N4.3, CNTNAP5, ARID2, FAM222A, RUNX1T1, ANK3, ARHGAP32, TRAC, POLM, MAP3K13, GAGE2E, PCLO, PROX1, RPS3AP46, CDK5R2, FBXO16, FIMP1, ING1, DEFB119, BICRAL, FAM193A, PHC3, SLN,
PWWP2A, SEPTIN1, NR1D1, RDH8, BRD3OS, MAGI2, PRMT8, RP4-777G9.1, NRTN, FAM161B, RTBDN, NRXN3, SAXO5, PREX2, PRRT1, ZNF385B, KCNJ3, MXI1, ZNF835, AC006978.6, AC009060.1, TTLL5, XRRA1, YPEL3, ST13P10,
TRAJ41, RBM23, CTC-487M23.8, RP11-291L22.9, ZNF385A, PTH2, CFC1, CABP1, CNNM2, GABRG3, MTND1P23, ANKS1B, PRR4, BBOF1, SLC1A7, CALY, FGF23, PLCG2, OR2T35, FHIP1A, USF3, PCSK1N, HTATSF1P1, BEX5, KCNB2,
TOGARAM1, HPCA, RERE, TRAPPC12, NRN1L, FLACC1, CFAP77, HECW1, AC109486.1, KMT2C, AGAP1, VTN, RP11-195F19.5, POLE4, GTF2A1L, TMEM138, LRRTM4, TMEM108, CNRIP1, RP1-76C18.1, IFI27L2, SUGT1, BPTF, RSPH1, CKMT1A,
AC007560.1, ROPN1L, NIM1K, NCOA1, GAGE12B, NUP214, CADPS, RP5-860F19.8, RP11-156F23.2, SYN1, AP000563.2, ALPL, SNCB, AFF1, MDGA2, RP11-216N21.2, LRRC4C, DRD4, CASZ1, HERPUD2, PCDH11Y, ALMS1, HEY2, RGPD5, MTND2P28,
SLC35E1P1, WNT10A, GIGYF2, SNAP91, PRKN, MIR9-1HG, RP11-113I24.1, TRAJ35, NAT16, ATG9B, FAM218A, VAX2, NTNG2, MBD5, BSN, OR13J1, HIPK2, ZNF414, WNK2, MGST3, NEIL2, DSCAML1, ZNF483, UBE2QL1, FAM76A,
GPR155, AVL9, STXBP1, HSPB6, DTNBP1, APOO, MAK, ASB8, WNT6, SLC35F1, IGSF21, LIN7B, COPS9, DISP3, COXFA4L2, COBLL1, HTR5A, COX7A1, ACOT13, RAB3A, RP11-753E22.3, ZNF688, KAT6A, VAMP2, JAKMIP1,
MT-ATP8, SPACA9, EIF4E1B, CHCHD10, SMIM29, HMBOX1, PIP5K1B, WDR54, SYCE1L, TRNP1, TRBV26OR9-2, ZNF467, ESPN, POU2F1, DNAJC27, IFI6, SLC60A2P1, CTTNBP2, RPUSD3, MAPDA, SERGEF, STAC2, SETD2, GNAZ, LINC01347,
TPBGL, ADRB1, ZBTB20, DPP6, HECW2, HOMER1, TRAJ14, HLA-DPB1, RASGRP1, HCN1, IDI2, KCNIP2, AC008686.1, SLC25A48, CCDC12, CIPC, ABCG4, PCBP3, RP11-734C14.2, RTN4RL1, SPATA6, DRD2, HMGB1P29, PPT2, COX14,
SNX27, SCMH1, CDR1, CHRNA2, RP11-288C17.3, U2AF1L4, RP11-624J6.2, COX17, GUCA1C, IQSEC1, R3HDM2, FBXL15, TRAJ40, TNFRSF25, INAFM1, ANKRD33, TCEAL6, CKMT1B, MESP1, PVALB, MARCHF3, PCP4, NCOA2, CNTNAP2, CXCR6,
RP11-550I15.1, C20orf141, GNAO1, AUTS2, PCP4L1, BHLHE41, PPM1N, DEFB109B, FBXW4, KB-288A10.19, DTNB, LRRC73, VWA8P1, ST18, CACNG3, KIF1B, SLC17A7, KIF9, SELENOK, RP11-628J14.1, FRG1HP, AP000857.2, DYM, AC073333.1, AKAP11
